regulation of protein localization to plasma membrane
Mus musculus, Gene Ontology annotations

Any process that modulates the frequency, rate or extent of protein localization to plasma membrane.

Identifier: GO:1903076
Synonyms: regulation of protein localization in plasma membrane
Parent terms: is a regulation of protein localization to cell periphery; is a regulation of protein localization to membrane
Regulates: regulates protein localization to plasma membrane
Child terms with annotated genes: regulation of Golgi to plasma membrane protein transport (12); negative regulation of protein localization to plasma membrane (33); positive regulation of protein localization to plasma membrane (72); regulation of endosome to plasma membrane protein transport (6)
Aspect: biological process
Evidence codes: IBA biological aspect of ancestor; IDA direct assay; IEA electronic annotation; IGI genetic interaction; IMP mutant phenotype; ISO sequence orthology; ISS sequence or structural similarity

Genes annotated directly (12):
- Ar (androgen receptor): acts upstream of, ISS; ISO
- Camk2g (calcium/calmodulin-dependent protein kinase II gamma): involved in, IBA; ISO; IEA
- Cdk5 (cyclin dependent kinase 5): involved in, IMP (has input Grin2b; occurs in dendrite; occurs in hippocampal neuron) PMID:24607229
- Cln3 (CLN3 lysosomal/endosomal transmembrane protein, battenin): involved in, IMP PMID:18621045
- Csnk2a1 (casein kinase 2, alpha 1 polypeptide): involved in, ISO; IEA
- Csrp3 (cysteine and glycine-rich protein 3): acts upstream of or within, IMP PMID:29634311
- Epm2a (epilepsy, progressive myoclonic epilepsy, type 2 gene alpha): acts upstream of or within, IGI with Nhlrc1 PMID:26976331
- Nhlrc1 (NHL repeat containing 1): acts upstream of or within, IGI with Epm2a PMID:26976331
- Pik3r1 (phosphoinositide-3-kinase regulatory subunit 1): acts upstream of or within, IDA PMID:25217619 | involved in, IEA
- Pik3r2 (phosphoinositide-3-kinase regulatory subunit 2): acts upstream of or within, IDA PMID:25217619 | involved in, IEA
- Rack1 (receptor for activated C kinase 1): involved in, ISO; IEA
- Zdhhc7 (zinc finger, DHHC domain containing 7): involved in, IMP PMID:28057756; IEA; ISO

Genes annotated directly: involved in, IEA; ISO (8):
Sptbn1, Zdhhc2, Ldlrap1, Sirt6, Mmp14, Vps4a, Actb, Appl1

Genes annotated directly: involved in, ISO (6):
- Crhbp (corticotropin releasing hormone binding protein)
- Ins1 (insulin I)
- Ins2 (insulin II)
- Stx7 (syntaxin 7)
- Stx8 (syntaxin 8)
- Vamp8 (vesicle-associated membrane protein 8)

Genes annotated directly: involved in, IBA; ISO (4):
Camk2a, Camk2b, Camk2d, Vti1b

Further genes annotated to more specific terms (103):
- Abi3 (ABI family member 3)
- Acsl3 (acyl-CoA synthetase long-chain family member 3)
- Actr3 (ARP3 actin-related protein 3)
- Agr2 (anterior gradient 2)
- Akap5 (A kinase anchor protein 5)
- Akt1 (Akt serine/threonine kinase 1)
- Aldh7a1 (aldehyde dehydrogenase family 7, member A1)
- Ap2m1 (adaptor-related protein complex 2, mu 1 subunit)
- Arf6 (ARF GTPase 6)
- Arhgap44 (Rho GTPase activating protein 44)
- Arhgef16 (Rho guanine nucleotide exchange factor 16)
- Atp2b4 (ATPase, Ca++ transporting, plasma membrane 4)
- Atp2c1 (ATPase, Ca++-sequestering)
- Bcl2l1 (BCL2-like 1)
- Cd36 (CD36 molecule)
- Cdh1 (cadherin 1)
- Cib1 (calcium and integrin binding 1)
- Clip3 (CAP-GLY domain containing linker protein 3)
- Cltc (clathrin heavy chain)
- Cnpy4 (canopy FGF signaling regulator 4)
- Cnst (consortin, connexin sorting protein)
- Commd1 (COMM domain containing 1)
- Csk (c-src tyrosine kinase)
- Dab2 (disabled 2, mitogen-responsive phosphoprotein)
- Ddi2 (DNA-damage inducible protein 2)
- Dlg1 (discs large MAGUK scaffold protein 1)
- Dpp10 (dipeptidylpeptidase 10)
- Dpp6 (dipeptidylpeptidase 6)
- Dsg1a (desmoglein 1 alpha)
- Dsg1b (desmoglein 1 beta)
- Dsg1c (desmoglein 1 gamma)
- Egfr (epidermal growth factor receptor)
- Epha2 (Eph receptor A2)
- Epha3 (Eph receptor A3)
- Ephb1 (Eph receptor B1)
- Ephb2 (Eph receptor B2)
- Ezr (ezrin)
- Gper1 (G protein-coupled estrogen receptor 1)
- Grip1 (glutamate receptor interacting protein 1)
- Gripap1 (GRIP1 associated protein 1)
- Hectd1 (HECT domain E3 ubiquitin protein ligase 1)
- Itga3 (integrin alpha 3)
- Itgb1 (integrin beta 1 (fibronectin receptor beta))
- Kcnj11 (potassium inwardly rectifying channel, subfamily J, member 11)
- Kif5b (kinesin family member 5B)
- Lgals3 (lectin, galactose binding, soluble 3)
- Lrp1 (low density lipoprotein receptor-related protein 1)
- Lrrc15 (leucine rich repeat containing 15)
- Lyn (Lyn proto-oncogene, Src family tyrosine kinase)
- Lypd1 (Ly6/Plaur domain containing 1)
- Lypla1 (lysophospholipase 1)
- Lyplal1 (lysophospholipase-like 1)
- Mest (mesoderm specific transcript)
- Mrap (melanocortin 2 receptor accessory protein)
- Mrap2 (melanocortin 2 receptor accessory protein 2)
- Myo5a (myosin VA)
- Myo5b (myosin VB)
- Ngdn (neuroguidin, EIF4E binding protein)
- Nkd2 (naked cuticle 2)
- Nrxn1 (neurexin I)
- Numb (NUMB endocytic adaptor protein)
- Pdpk1 (3-phosphoinositide dependent protein kinase 1)
- Pgrmc1 (progesterone receptor membrane component 1)
- Picalm (phosphatidylinositol binding clathrin assembly protein)
- Pid1 (phosphotyrosine interaction domain containing 1)
- Pkdcc (protein kinase domain containing, cytoplasmic)
- Pkp1 (plakophilin 1)
- Pls1 (plastin 1 (I-isoform))
- Ppfia1 (protein tyrosine phosphatase, receptor type, f polypeptide (PTPRF), interacting protein (liprin), alpha 1)
- Ppp1r9b (protein phosphatase 1, regulatory subunit 9B)
- Ppp2r5a (protein phosphatase 2, regulatory subunit B', alpha)
- Prkaca (protein kinase, cAMP dependent, catalytic, alpha)
- Prkci (protein kinase C, iota)
- Prnp (prion protein)
- Ptpn9 (protein tyrosine phosphatase, non-receptor type 9)
- Rab11a (RAB11A, member RAS oncogene family)
- Rab11fip2 (RAB11 family interacting protein 2 (class I))
- Ramp3 (receptor (calcitonin) activity modifying protein 3)
- Rangrf (RAN guanine nucleotide release factor)
- Rer1 (retention in endoplasmic reticulum sorting receptor 1)
- Rhog (ras homolog family member G)
- Rhoq (ras homolog family member Q)
- Sfn (stratifin)
- Sorbs1 (sorbin and SH3 domain containing 1)
- Sqstm1 (sequestosome 1)
- Stac (src homology three (SH3) and cysteine rich domain)
- Stac2 (SH3 and cysteine rich domain 2)
- Stac3 (SH3 and cysteine rich domain 3)
- Stx3 (syntaxin 3)
- Stx4a (syntaxin 4A (placental))
- Tgfb1 (transforming growth factor, beta 1)
- Tmbim1 (transmembrane BAX inhibitor motif containing 1)
- Tmed2 (transmembrane p24 trafficking protein 2)
- Tmem59 (transmembrane protein 59)
- Tnf (tumor necrosis factor)
- Trem2 (triggering receptor expressed on myeloid cells 2)
- Vamp4 (vesicle-associated membrane protein 4)
- Vil1 (villin 1)
- Wnk1 (WNK lysine deficient protein kinase 1)
- Wnk3 (WNK lysine deficient protein kinase 3)
- Wnk4 (WNK lysine deficient protein kinase 4)
- Wnt3a (WNT family member 3A)
- Zdhhc5 (zinc finger, DHHC domain containing 5)
